mmu04730 Long term depression
Mus musculus, miEAA, miRWalk Pathways mature

microRNAs (29):
mmu-let-7b-5p mmu-miR-124-3p mmu-miR-133a-3p mmu-miR-134-5p mmu-miR-136-5p mmu-mir-137 mmu-miR-149-5p mmu-miR-15a-5p mmu-miR-17-5p mmu-miR-181a-5p mmu-miR-190a-5p mmu-miR-19b-3p mmu-miR-1a-3p mmu-miR-223-3p mmu-miR-24-3p mmu-miR-26a-5p mmu-miR-297a-5p mmu-miR-301b-3p mmu-miR-30e-5p mmu-miR-324-3p mmu-miR-340-5p mmu-miR-34b-5p mmu-miR-362-5p mmu-miR-425-5p mmu-miR-451a
mmu-miR-541-5p mmu-miR-758-3p mmu-miR-7b-5p mmu-miR-9-5p
